Curated Gene Ontology annotations of one organism
Evidence codes: IDA direct assay

acyltransferase activity, transferring groups other than amino-acyl groups (molecular function, GO:0016747)
- PIKS2 (Piperidyl ketide synthase 2): enables, IDA PMID:34112718
- PIKS1 (Piperidyl ketide synthase 1): enables, IDA PMID:37938780; enables, IDA PMID:34112718

dioxygenase activity (molecular function, GO:0051213)
- 2OGD3 (Fe(II)/2-oxoglutarate-dependent dioxygenase 3): enables, IDA PMID:37938780; enables, IDA PMID:34112718
- 2OGD1 (Fe(II)/2-oxoglutarate-dependent dioxygenase 1): enables, IDA PMID:34112718; enables, IDA PMID:37938780
- 2OGD2 (Fe(II)/2-oxoglutarate-dependent dioxygenase 2): enables, IDA PMID:37938780; enables, IDA PMID:34112718

lysine decarboxylase activity (molecular function, GO:0008923)
- LDC2 (Lysine decarboxylase 2): enables, IDA PMID:34112718
- LDC1 (Lysine decarboxylase 1): enables, IDA PMID:37938780; enables, IDA PMID:34112718

oxidoreductase activity, acting on the CH-NH2 group of donors, oxygen as acceptor (molecular function, GO:0016641)
- CAO2 (Copper amine oxidase 2): enables, IDA PMID:34112718
- CAO1 (Copper amine oxidase 1): enables, IDA PMID:34112718; enables, IDA PMID:37938780

polyamine biosynthetic process (biological process, GO:0006596)
- LDC2: involved in, IDA PMID:34112718
- LDC1: involved in, IDA PMID:37938780; involved in, IDA PMID:34112718

polyamine catabolic process (biological process, GO:0006598)
- CAO2: involved in, IDA PMID:34112718
- CAO1: involved in, IDA PMID:34112718; involved in, IDA PMID:37938780

pyrrolizidine alkaloid biosynthetic process (biological process, GO:1901085)
- CAO2: involved in, IDA PMID:34112718
- CAO1: involved in, IDA PMID:34112718; involved in, IDA PMID:37938780

tropane alkaloid biosynthetic process (biological process, GO:0009710)
- 2OGD3: involved in, IDA PMID:37938780; involved in, IDA PMID:34112718
- PIKS2: involved in, IDA PMID:34112718
- 2OGD1: involved in, IDA PMID:37938780; involved in, IDA PMID:34112718
- 2OGD2: involved in, IDA PMID:37938780; involved in, IDA PMID:34112718
- PIKS1: involved in, IDA PMID:37938780; involved in, IDA PMID:34112718

Organism: Phlegmariurus tetrastichus
